Gene group: BUB1 mitotic checkpoint serine/threonine kinase family (BUB1)
Species: Homo sapiens
Database: HGNC gene groups
Description: References: PMID:21628528.
Identifier: HGNC group 3564

Members (2):
- BUB1 (BUB1 mitotic checkpoint serine/threonine kinase)
- BUB1B (BUB1 mitotic checkpoint serine/threonine kinase B)
